Transcription factor: ZNF496 (zinc finger protein 496)
Species: Homo sapiens
Database: ChEA3 tissue library, fibroblast
Content: genes co-expressed with the factor in samples of this tissue

Co-expressed genes (300):
N4BP3 CBX2 SALL2 RCC2 LIN28A CCDC88C NBEAL2 IGF2BP1 PHC1 KDM1A RCOR2 F11R ZNF687 TENT5B TRIM28 MYCN AIF1L RIMS4 FAM169A BEND4 TRIM71 EPHA1 CECR2 DENND1C AP1M2
CXADR CBLC SALL4 DUSP16 GPRIN2 KIF21B TC2N TUBB2B SEMA4C TMEM125 KDF1 KCNK5 JARID2 RPS6KA1 MAP7 VRTN CD24 BCR AFDN GRID2 ILF3 CELSR3 SINHCAF GLDC BNIP3P9
FHIP1A CAMKV EPHB4 SORL1 CACNA1B SEPHS1 WSCD1 P2RY1 ZFP42 CRIP3 TCF3 MDN1 SPINDOC LIN28B SMARCD1 PRSS45P LIG3 CAD SOX13 PLA2G3 TBC1D16 PLCG1 SEMA4D KCNQ2 TMEM151B
PDZD4 ZMYM3 SEMA6A COBL SPINT1 ERBB2 ACACA SYT6 CRIPTO VASH2 IGSF21 ESRP1 LPCAT1 MEX3A AASS IGSF9B LLGL1 MAL2 ARHGAP19 STK26 KIRREL2 MBTD1 IQGAP2 PRKCQ FGFR2
TUNAR GABRB3 YBX2 LRIG1 WNK2 VWDE IL17RD IGF2BP3 PRSS50 CGNL1 USP44 CLDN6 PPP1R16B NECTIN1 TAFA4 FGFR4 KLHDC7A PNMA3 PLEKHG4B ADGRV1 SPTBN2 NOTCH1 KIF26A ACVR2B RIMS3
ZNF532 FASN CNMD ADD2 RNF44 GCNT2 AQP4 BCL9 PIM2 PRSS8 ZSCAN10 RP5-862P8.2 PROKR1 PCDH1 ENTREP1 NKAIN1 LARGE2 HCFC1 CHST4 GALNT17 MTA1 ANO9 HTR7 PALD1 ARID3B
DDX39B RAB11FIP4 CGN HNRNPL ARHGAP45 PELP1 LCK DNMT3B GRIK5 TTC9 VANGL2 FRAS1 KCNG3 TRIM24 TKT CNOT1 KDR CBS LRRN1 LRATD2 TICRR PHF21B ZIC2 NSD1 TAF4B
PATZ1 SYNGAP1 AKAP1 SLC7A3 COL26A1 NLGN4X KLHL23 ARHGAP4 GRB7 PROM1 ADRA2B KNDC1 CDK18 ZNF398 NMRK2 CCNB1IP1 ALPL POLR3G ACTN3 EP300 FRAT2 CRMP1 UGT3A2 ARVCF FGFBP3
NUP205 JPH1 PLEKHG6 TET1 TEAD2 CDH1 CACNA2D2 LHFPL4 RP11-554D14.2 LRBA FZD7 CALB1 CROCC RP11-255H23.2 FBXL19 HIC2 ARAP3 AXIN1 SNRPN MFSD6L CDH3 LRRC61 GCN1 LSR IGDCC3
ANAPC1 L1TD1 SMO JADE1 UNC13A KLKB1 RBM47 ZNF423 DHCR24 CRYBG2 FAM131B GRK3 STK35 GOLGA2P7 ZDHHC22 TRAF4 EHMT2 CACNG5 USP9X PSIP1 TNFRSF8 RAC3 C13orf42 EIF4B OBSCN
SLC25A29 AMER1 NUFIP2 CLDN7 SMARCC1 SLC16A1 PTPRZ1 EEF2 ORC1 PTBP1 DSG2 PCSK9 JPH3 CHD8 HSD11B2 HOOK1 PTPRS TCOF1 ACIN1 HCN4 ZNF525 DDX11 CORO2A NACC1 TCF20
ARFGEF3 MEX3C ZNF678 STRBP CARD11 PHLPP1 EPB41 RBM12B COL9A3 ZNF48 TJP3 SLC6A6 PBX2 PRRC2A RP11-544M22.13 ZIC3 ZBTB12 DIDO1 RBM12 MAT1A PODXL ZBED4 NHSL3 HTR2C LLGL2
